microRNA set: GO0071875 adrenergic receptor signaling pathway
Species: Mus musculus
Database: miEAA, miRWalk GO mature

microRNAs (1):
- mmu-let-7b-5p
